# Sublamina densa

Organism: Homo sapiens
Source: Enrichr library Jensen COMPARTMENTS
Set type: proteins located in a subcellular compartment
Resource: http://compartments.jensenlab.org/

Genes (28):
- PLEC (plectin)
- HSPG2 (heparan sulfate proteoglycan 2)
- LAMA3 (laminin subunit alpha 3)
- COL17A1 (collagen type XVII alpha 1 chain)
- RAPGEF1 (Rap guanine nucleotide exchange factor 1)
- CTSG (cathepsin G)
- FRAS1 (Fraser extracellular matrix complex subunit 1)
- TGM2 (transglutaminase 2)
- FREM2 (FRAS1 related extracellular matrix 2)
- NAA15 (N-alpha-acetyltransferase 15, NatA auxiliary subunit)
- SPICE1 (spindle and centriole associated protein 1)
- JCHAIN (joining chain of multimeric IgA and IgM)
- DST (dystonin)
- CD79A (CD79a molecule)
- FREM3 (FRAS1 related extracellular matrix 3)
- FANCB (FA complementation group B)
- NPNT (nephronectin)
- COL7A1 (collagen type VII alpha 1 chain)
- TNFRSF25 (TNF receptor superfamily member 25)
- SNX9 (sorting nexin 9)
- SLC17A5 (solute carrier family 17 member 5)
- EPX (eosinophil peroxidase)
- CTRL (chymotrypsin like)
- CD40LG (CD40 ligand)
- SRRM2 (serine/arginine repetitive matrix 2)
- NID1 (nidogen 1)
- RNF103 (ring finger protein 103)
- FREM1 (FRAS1 related extracellular matrix 1)
